Organism: Homo sapiens
Source: Harmonizome dataset COMPARTMENTS Curated Protein Localization Evidence Scores
Set type: cellular component
Association: protein-cellular component associations by integrating evidence from manual literature curation
Measurement: association by literature curation

Genes (16):
PCNT, SSX2IP, PCM1, CEP131, C2CD3, BBS4, CEP290, CEP20, PAX2, OFD1, EXOC7, FLOT1, ZMYND10, KRT18, ALDOB, HOOK3

Set: centriolar satellite
A small (70-100 nm) cytoplasmic granule that contains a number of centrosomal proteins; centriolar satellites traffic toward microtubule minus ends and are enriched near the centrosome. (Gene Ontology, GO_0034451)
